# Non-Stat, Jak dependent pathway

Organism: Homo sapiens
Source: Rat Genome Database Pathway Ontology annotations
Evidence codes: TAS traceable author statement

Those pathways dependent on activation by JAK kinases but independent of Stat proteins.

Genes annotated directly (2):
- TYK2 (tyrosine kinase 2): TAS PMID:12884916
- JAK1 (Janus kinase 1): TAS PMID:12884916

Identifier: PW:0000368
Parent terms: is a tyrosine-specific protein kinase mediated signaling pathway
